Organism: Homo sapiens
Source: DisGeNET, all sources
Class: Finding

Score 0.1 to 0.3 (100):
- ARL3 (ARF like GTPase 3)
- RERE (arginine-glutamic acid dipeptide repeats)
- ATP2B3 (ATPase plasma membrane Ca2+ transporting 3)
- ATR (ATR checkpoint kinase)
- CENPF (centromere protein F)
- CHN1 (chimerin 1)
- DAG1 (dystroglycan 1)
- DDX3X (DEAD-box helicase 3 X-linked)
- DPH1 (diphthamide biosynthesis 1)
- ATN1 (atrophin 1)
- GPC4 (glypican 4)
- FGFR1 (fibroblast growth factor receptor 1)
- FOXC1 (forkhead box C1)
- GPC3 (glypican 3)
- GRIA3 (glutamate ionotropic receptor AMPA type subunit 3)
- MPL (MPL proto-oncogene, thrombopoietin receptor)
- MRE11 (MRE11 double strand break repair nuclease)
- NPHP1 (nephrocystin 1)
- PDE6D (phosphodiesterase 6D)
- RPE65 (retinoid isomerohydrolase RPE65)
- STXBP1 (syntaxin binding protein 1)
- TAF1 (TATA-box binding protein associated factor 1)
- WFS1 (wolframin ER transmembrane glycoprotein)
- PCGF2 (polycomb group ring finger 2)
- TUBA1A (tubulin alpha 1a)
- RBM10 (RNA binding motif protein 10)
- TRRAP (transformation/transcription domain associated protein)
- OFD1 (OFD1 centriole and centriolar satellite protein)
- DCHS1 (dachsous cadherin-related 1)
- PIGQ (phosphatidylinositol glycan anchor biosynthesis class Q)
- LARGE1 (LARGE xylosyl- and glucuronyltransferase 1)
- RAB11B (RAB11B, member RAS oncogene family)
- COG1 (component of oligomeric golgi complex 1)
- CEP104 (centrosomal protein 104)
- KIAA0586 (KIAA0586)
- KIAA0753 (KIAA0753)
- TUBB3 (tubulin beta 3 class III)
- PIBF1 (progesterone immunomodulatory binding factor 1)
- POMT1 (protein O-mannosyltransferase 1)
- EXOSC8 (exosome component 8)
- WDR37 (WD repeat domain 37)
- RAB3GAP1 (RAB3 GTPase activating protein catalytic subunit 1)
- RAB18 (RAB18, member RAS oncogene family)
- ZNF423 (zinc finger protein 423)
- KATNIP (katanin interacting protein)
- RPGRIP1L (RPGRIP1 like)
- SPECC1L (sperm antigen with calponin homology and coiled-coil domains 1 like)
- RAB3GAP2 (RAB3 GTPase activating non-catalytic protein subunit 2)
- TCTN3 (tectonic family member 3)
- SACS (sacsin molecular chaperone)
- B9D1 (B9 domain containing 1)
- FOXP1 (forkhead box P1)
- AHDC1 (AT-hook DNA binding motif containing 1)
- SETD2 (SET domain containing 2, histone lysine methyltransferase)
- GMPPB (GDP-mannose pyrophosphorylase B)
- POMT2 (protein O-mannosyltransferase 2)
- SLC25A24 (solute carrier family 25 member 24)
- PSAT1 (phosphoserine aminotransferase 1)
- TMEM216 (transmembrane protein 216)
- ACTL6B (actin like 6B)
- TMEM138 (transmembrane protein 138)
- BCL11A (BCL11 transcription factor A)
- TMCO1 (transmembrane and coiled-coil domains 1)
- AHI1 (Abelson helper integration site 1)
- NCAPG2 (non-SMC condensin II complex subunit G2)
- MKS1 (MKS transition zone complex subunit 1)
- TMLHE (trimethyllysine hydroxylase, epsilon)
- CWF19L1 (CWF19 like cell cycle control factor 1)
- FRMD4A (FERM domain containing 4A)
- INPP5E (inositol polyphosphate-5-phosphatase E)
- ARID1B (AT-rich interaction domain 1B)
- CC2D2A (coiled-coil and C2 domain containing 2A)
- EPG5 (ectopic P-granules 5 autophagy tethering factor)
- SLC25A19 (solute carrier family 25 member 19)
- ALX4 (ALX homeobox 4)
- TMEM237 (transmembrane protein 237)
- CPLANE1 (ciliogenesis and planar polarity effector complex subunit 1)
- NUP37 (nucleoporin 37)
- TSEN34 (tRNA splicing endonuclease subunit 34)
- FKRP (fukutin related protein)
- TMEM231 (transmembrane protein 231)
- TCTN1 (tectonic family member 1)
- FAT4 (FAT atypical cadherin 4)
- SRD5A3 (steroid 5 alpha-reductase 3)
- CSPP1 (centrosome and spindle pole associated protein 1)
- TCTN2 (tectonic family member 2)
- CEP290 (centrosomal protein 290)
- ARMC9 (armadillo repeat containing 9)
- ASXL3 (ASXL transcriptional regulator 3)
- TMEM67 (transmembrane protein 67)
- TBCK (TBC1 domain containing kinase)
- CEP41 (centrosomal protein 41)
- TBC1D20 (TBC1 domain family member 20)
- CEP120 (centrosomal protein 120)
- ARL13B (ARF like GTPase 13B)
- HYLS1 (HYLS1 centriolar and ciliogenesis associated)
- LAMA1 (laminin subunit alpha 1)
- FAM149B1 (family with sequence similarity 149 member B1)
- KIF7 (kinesin family member 7)
- TMLHE-AS1 (TMLHE antisense RNA 1)

Disease: Cerebellar vermis hypoplasia
UMLS: C1840379
